miR-365-3p
Homo sapiens, TargetScan Human 7.2

Method: predicted from conserved seed matches in 3' UTRs; 8mer sites are usually the strongest, then 7mer-m8 and 7mer-A1

Predicted targets whose best site is 3comp (1):
- MEIS1 (Meis homeobox 1)

Predicted targets whose best site is 7mer-a1 (87):
ATG14, ATXN7L3, ATXN7L3B, BDNF, BMI1, CACNA1C, CACUL1, CBFB, CHD8, CHD9, CNTN4, COMMD3-BMI1, CSF2RB, CSMD1, DHFR, DLGAP2, EEFSEC, ELAVL2, ELF4, EMSY, EPN1, EPS8, FAM204A, FHIP2B, FOXK1,
GAB3, GAPVD1, GPM6A, GRIP1, HSPBAP1, IKZF4, KANSL1, KAT2A, KBTBD2, KCNJ3, KDM3A, KIF26B, KIN, KRR1, LLPH, MACROH2A1, MAF, MALT1, MSI2, NAA50, NCKAP1, NKD1, NR2C2, NR2F2, NR3C1,
PGK1, PIAS1, PITPNM2, PLAG1, PLEKHA3, POU5F1B, PPM1D, PRDM16, PRKG1, PRKX, PTBP2, PTEN, PTPRJ, RANBP10, REL, RHEB, ROBO1, RPS6KA6, RSF1, SALL1, SEMA3A, SERTAD2, SETD9, SH3PXD2A, SIM2,
SMARCC1, SOS1, SOX6, SPTY2D1, SREBF2, SRSF1, STK38L, TBC1D16, TM9SF3, UBB, ULK2, ZMYND11

Predicted targets whose best site is 7mer-m8 (171):
VGLL4, ARK2N, AKT3, NR4A2, ETV1, PLEKHB2, DLG3, WTAP, ZFR, PAX2, FANCD2, SOCS5, CREB5, SATB2, ORMDL1, EIF4E3, EPAS1, ATXN7, SNX24, RAB22A, TNC, S100A14, ROR1, DPF2, PHF12,
MYLIP, IMPA1, ADM, RAB1B, HSPA8, KIAA1328, PCNP, MAPK1IP1L, DIP2C, CDH24, BCL11B, KMT2E, DLX3, SNRK, NKX2-1, NABP1, TFDP1, UGCG, ANKRD28, MEF2D, CCSER1, ATP13A3, PIK3R3, SNX12, MARK2,
KMT2D, MTUS2, PDE4D, FBXL20, AGO4, REV3L, RGS20, BTF3L4, SINHCAF, MAU2, SGK3, PRKAR2A, SRGAP1, FZD3, TIAM2, BTG2, ENPP5, MTF1, PRR12, ARMCX3, C15orf32, ABCB7, GALNT4, ZNF618, NCOR1,
LDB1, TRIM39, CDK9, BRD10, DENND11, CRKL, DCP2, UBXN2B, ADCY6, MMP3, PDYN, NUCKS1, CLCN6, EFEMP1, HMGCR, BMPER, HHIP, GRAMD1C, SMARCD1, UBP1, GOSR1, ANKRD11, SMUG1, FZD5, KCNA7,
KCNC3, KIRREL1, TASP1, LSM14B, ST8SIA4, POC1B-GALNT4, MYCBP, ZNRF1, PLCE1, NUFIP2, MAT2B, PLCB4, PTTG1IP, PEG10, GRPEL2, GXYLT1, VPS36, C3orf38, CSK, RGS17, LUC7L2, BCKDK, SIX4, SESTD1, LINC01554,
BPNT2, FNDC3B, RNF44, SLC30A9, HS3ST1, YTHDF2, SET, FMC1-LUC7L2, DTNA, SLC22A23, PRDM1, EYA3, DCUN1D5, YWHAH, SFPQ, SOCS7, C8orf44-SGK3, MAFB, OAZ2, FLI1, RAC1, DESI1, MAP3K2, LIN7C, CPT1A,
RNF115, PPP5C, HIPK2, HDAC4, KLK15, GPC6, ANK3, ANKRD62, DNAJB4, PAX6, DMRTC2, ARRDC3, BRD3, HMGA2, AMMECR1, MED12L, DYRK2, AKIRIN2, LRP1B, TADA2A, ACVR2B

Predicted targets whose best site is 8mer (118):
- KLF3 (KLF transcription factor 3)
- ACVR1 (activin A receptor type 1)
- RIT1 (Ras like without CAAX 1)
- ETS1 (ETS proto-oncogene 1, transcription factor)
- ZNF385D (zinc finger protein 385D)
- HMGCS1 (3-hydroxy-3-methylglutaryl-CoA synthase 1)
- IKBKG (inhibitor of nuclear factor kappa B kinase regulatory subunit gamma)
- USP48 (ubiquitin specific peptidase 48)
- FRS2 (fibroblast growth factor receptor substrate 2)
- E2F2 (E2F transcription factor 2)
- SDHC (succinate dehydrogenase complex subunit C)
- ZNF148 (zinc finger protein 148)
- P2RY1 (purinergic receptor P2Y1)
- PANK3 (pantothenate kinase 3)
- CREBRF (CREB3 regulatory factor)
- EHF (ETS homologous factor)
- RASSF8 (Ras association domain family member 8)
- WDR37 (WD repeat domain 37)
- ARRB2 (arrestin beta 2)
- SLC30A7 (solute carrier family 30 member 7)
- SCAI (suppressor of cancer cell invasion)
- KCNQ1 (potassium voltage-gated channel subfamily Q member 1)
- WNT5A (Wnt family member 5A)
- TRHDE (thyrotropin releasing hormone degrading enzyme)
- PRPF40A (pre-mRNA processing factor 40A)
- SGTB (small glutamine rich tetratricopeptide repeat co-chaperone beta)
- MEX3A (mex-3 RNA binding family member A)
- ST6GAL2 (ST6 beta-galactoside alpha-2,6-sialyltransferase 2)
- EPC1 (enhancer of polycomb 1)
- FAM91A1 (family with sequence similarity 91 member A1)
- BCL2 (BCL2 apoptosis regulator)
- TMEM183A (transmembrane protein 183A)
- NOCT (nocturnin)
- RRAGD (Ras related GTP binding D)
- MRPS25 (mitochondrial ribosomal protein S25)
- TBK1 (TANK binding kinase 1)
- CHP1 (calcineurin like EF-hand protein 1)
- DOCK4 (dedicator of cytokinesis 4)
- MYLK (myosin light chain kinase)
- PRKCI (protein kinase C iota)
- CS (citrate synthase)
- SLC4A8 (solute carrier family 4 member 8)
- DLAT (dihydrolipoamide S-acetyltransferase)
- ZNF644 (zinc finger protein 644)
- ENTPD7 (ectonucleoside triphosphate diphosphohydrolase 7)
- ZFP36L2 (ZFP36 like 2 zinc finger CCCH-type)
- NR1D2 (nuclear receptor subfamily 1 group D member 2)
- TECPR1 (tectonin beta-propeller repeat containing 1)
- SRRM4 (serine/arginine repetitive matrix 4)
- IFNLR1 (interferon lambda receptor 1)
- BAG2 (BAG cochaperone 2)
- JADE2 (jade family PHD finger 2)
- SYNJ1 (synaptojanin 1)
- PCDH8 (protocadherin 8)
- HOXA10-HOXA9 (HOXA10-HOXA9 readthrough)
- LYSMD3 (LysM domain containing 3)
- QTRT2 (queuine tRNA-ribosyltransferase accessory subunit 2)
- MCOLN2 (mucolipin TRP cation channel 2)
- AGO3 (argonaute RISC catalytic component 3)
- COL7A1 (collagen type VII alpha 1 chain)
- PPARGC1B (PPARG coactivator 1 beta)
- RNF182 (ring finger protein 182)
- RNF152 (ring finger protein 152)
- NWD2 (NACHT and WD repeat domain containing 2)
- NFIA (nuclear factor I A)
- SF3B3 (splicing factor 3b subunit 3)
- SIAH3 (siah E3 ubiquitin protein ligase family member 3)
- LRRC40 (leucine rich repeat containing 40)
- PTCHD1 (patched domain containing 1)
- KCNJ2 (potassium inwardly rectifying channel subfamily J member 2)
- USP33 (ubiquitin specific peptidase 33)
- RAPGEF4 (Rap guanine nucleotide exchange factor 4)
- HOXA9 (homeobox A9)
- LAMP2 (lysosome associated membrane protein 2)
- ANKS1A (ankyrin repeat and sterile alpha motif domain containing 1A)
- ADAM10 (ADAM metallopeptidase domain 10)
- BEST3 (bestrophin 3)
- SGK1 (serum/glucocorticoid regulated kinase 1)
- ESRRA (estrogen related receptor alpha)
- B4GALNT3 (beta-1,4-N-acetyl-galactosaminyltransferase 3)
- ANKRD17 (ankyrin repeat domain 17)
- TMOD3 (tropomodulin 3)
- SLC43A1 (solute carrier family 43 member 1)
- RAD54L2 (RAD54 like 2)
- XPO4 (exportin 4)
- NSD3 (nuclear receptor binding SET domain protein 3)
- GBA1 (glucosylceramidase beta 1)
- AFAP1L1 (actin filament associated protein 1 like 1)
- TLL2 (tolloid like 2)
- UBE2D3 (ubiquitin conjugating enzyme E2 D3)
- LHX9 (LIM homeobox 9)
- TSPYL6 (TSPY like 6)
- LMTK2 (lemur tail kinase 2)
- ADAR (adenosine deaminase RNA specific)
- PPFIA2 (PPFI scaffold protein A2)
- FGF1 (fibroblast growth factor 1)
- NFIB (nuclear factor I B)
- ADAMTS1 (ADAM metallopeptidase with thrombospondin type 1 motif 1)
- TRIM24 (tripartite motif containing 24)
- ADD3 (adducin 3)
- LPAR5 (lysophosphatidic acid receptor 5)
- BCLAF3 (BCLAF1 and THRAP3 family member 3)
- PCSK5 (proprotein convertase subtilisin/kexin type 5)
- KCNH2 (potassium voltage-gated channel subfamily H member 2)
- NR3C2 (nuclear receptor subfamily 3 group C member 2)
- SKI (SKI proto-oncogene)
- MGAT5 (alpha-1,6-mannosylglycoprotein 6-beta-N-acetylglucosaminyltransferase)
- RICTOR (RPTOR independent companion of MTOR complex 2)
- SYPL1 (synaptophysin like 1)
- KCNA1 (potassium voltage-gated channel subfamily A member 1)
- CDC25A (cell division cycle 25A)
- HELLS (helicase, lymphoid specific)
- HAPLN2 (hyaluronan and proteoglycan link protein 2)
- GDF11 (growth differentiation factor 11)
- STX7 (syntaxin 7)
- SLC16A2 (solute carrier family 16 member 2)
- RASD1 (ras related dexamethasone induced 1)
- RGS9BP (regulator of G protein signaling 9 binding protein)
